Transcription factor: THAP5 (THAP domain containing 5)
Species: Homo sapiens
Database: ChEA3 tissue library, osteoblast
Content: genes co-expressed with the factor in samples of this tissue

Co-expressed genes (300):
ZNF639 WDR89 TWF1 SOCS4 CCDC91 ZNF480 KRABD5 COPS2 BDP1 GIN1 APOOL ZBTB35 TMEM209 EIF2S2 NDUFA5 PHF14 TYW3 TRAPPC6B PLAA ZNF770 PPP2R5C TIPRL RPE ZNF684 TTC19
GTPBP8 ASNSD1 SCRN3 DRC9 RMDN1 PPIG UFSP2 DR1 DNAJC24 GGPS1 GTPBP10 ZNF253 HDIP1 AP5M1 METTL6 PARP11 UBE2Q2 RBM7 KLHL2 BTF3L4 PUS3 RP11-382A20.3 ZNF674 UPF2 LAMTOR3
UBE2V2 UTP23 PAIP1 CCDC112 ZNF585A AASDHPPT LYRM7 TBCCD1 GMFB IFT74 KTN1 KATNBL1 LSM8 MICU2 PRPF18 THUMPD1 ERCC4 ATG4C RRP15 ZBTB8A MRPL19 AIMP1 CEP83 DCUN1D1 RFK
COMMD2 UEVLD TRIM24 LARP7 SEPTIN7 BRWD3 SUGT1 PMS1 ZBED11 GEMIN2 TRMT5 SEPTIN14 ACOT13 BEND6 PIGX ATG12 TRNT1 RPF2 MOB4 RPS6KB1 PHAX CEBPG RIC8B ZNF626 FRA10AC1
UBLCP1 FYTTD1 ZNF829 USP16 ZCCHC7 SIAH1 KRCC1 ARL14EP PIBF1 LRRC40 CPSF2 ERGIC2 ZFP82 ZNF283 ZNF260 BTBD1 CDC37L1 DNAL1 RABEP1 PDCD10 MTPAP APC TCEAL8 SMIM15 CSNK1G3
RAD17 RAB4A TSNAX ZNF271P RAB5A RHOT1 ZNF790 CAAP1 ATF2 ZNF564 GNPDA2 MAP3K13 ARL5B TTC33 DCAF13 FAM177A1 KCMF1 AMN1 INTS13 UBE2D4 ARL5A PTPN4 FAM133B AEBP2 DNAJC21
ZC3H15 RAB33B PRKRA CDKL3 KIN BBIP1 DNAJC15 RWDD4 TSEN15 DNAJC2 YAF2 CISD2 PPP2R3C ING3 PPP4R2 SH3BGRL PCNP CCAR1 PPIL4 TARS1 MTIF2 FGFR1OP2 ZRANB3 MYNN FSD1L
RPRD1A FAM135A PTPN11 EIF4E TRIM44 ASF1A PCGF6 TMEM65 AGPS WWTR1 VIRMA ZNF791 SENP6 LYRM2 SETD3 ECHDC1 AP3S1 SMIM8 ZNF583 GNPAT SRP19 NIPSNAP2 ZKSCAN5 CWF19L2 RBM34
ZNF569 TXNL1 CRLS1 TXNDC9 RP11-437B10.1 METAP2 EIF2A PPP1R2 PPP4R3B CDKL5 BNIP2 RWDD1 GLRX2 POC1B ZCRB1 RTRAF SYNJ2BP RNF2 ATRX NUBPL YIPF4 PHF20L1 MTERF1 TATDN1 LDHAL6CP
NKAP DLEU1 CYP4F11 SLC30A9 SNX6 TCAIM CRK COX20 FAM204A SRD5A1 BTBD10 TTLL11 CIBAR1 ZUP1 EIF3A PLEKHA3 ZNF568 CCDC90B RAB22A CAPZA2 ZNF254 DHFR2 ICE2 SIKE1 ZNF197
PRMT3 TMEM167A ATE1 ZNF277 ABCG5 CEP57L1 ODR4 SENP8 CREB1 RDX UBE2W POLR3F ZNF37A ARPP19 MTAP ETFRF1 INIP DBT CUL5 MTO1 PCDHB1 LRRC58 LRRC37BP1 ACTR6 SLC25A46
ZFP1 BCAS2 ZNF426 SNX7 DYM ZNF252P UBE2J1 PEX13 TAPT1 ZNF571 ZNF644 ACER3 GCFC2 SNX4 FAM220A DENR PPID LYRM1 PURA SRP9 ZNF780A ANKRD26 TERF1 USP12 SRFBP1
